microRNA set: UDP-glucuronate 5'-epimerase activity (GO:0050379)
Species: Mus musculus
Database: miEAA, GO Annotations indirect mature

microRNAs (4):
mmu-miR-26a-5p mmu-miR-30e-5p mmu-miR-297a-5p mmu-miR-340-5p
